# protein phosphatase regulator activity (GO:0019888)

Organism: Homo sapiens
Source: miEAA, GO Annotations indirect mature

microRNAs (971):
hsa-miR-212-5p, hsa-miR-4278, hsa-miR-6821-3p, hsa-miR-1178-5p, hsa-miR-616-5p, hsa-miR-3612, hsa-miR-193a-3p, hsa-miR-4465, hsa-miR-6848-3p, hsa-miR-329-5p, hsa-miR-3199, hsa-miR-4723-3p, hsa-miR-4524a-5p, hsa-miR-615-3p, hsa-miR-6127, hsa-miR-6736-5p, hsa-miR-6739-5p, hsa-miR-3122, hsa-miR-550a-3-5p, hsa-miR-5197-3p, hsa-miR-492, hsa-miR-5696, hsa-miR-6842-5p, hsa-miR-4262, hsa-miR-92a-3p,
hsa-miR-762, hsa-miR-4741, hsa-miR-4716-3p, hsa-miR-155-5p, hsa-miR-4757-5p, hsa-miR-6875-3p, hsa-miR-4300, hsa-miR-6883-5p, hsa-miR-4526, hsa-miR-3120-5p, hsa-miR-20b-3p, hsa-miR-488-5p, hsa-miR-142-3p, hsa-miR-4661-3p, hsa-miR-6861-3p, hsa-miR-6804-3p, hsa-miR-661, hsa-miR-6769a-5p, hsa-miR-4723-5p, hsa-miR-548e-5p, hsa-miR-624-3p, hsa-miR-6843-3p, hsa-miR-5196-3p, hsa-miR-942-5p, hsa-miR-6828-5p,
hsa-miR-8083, hsa-miR-6132, hsa-let-7b-5p, hsa-miR-6817-3p, hsa-miR-6766-5p, hsa-miR-1910-3p, hsa-miR-4483, hsa-miR-200a-3p, hsa-miR-30c-5p, hsa-miR-4761-3p, hsa-miR-215-5p, hsa-miR-6768-3p, hsa-miR-619-3p, hsa-miR-548ax, hsa-miR-765, hsa-miR-4639-5p, hsa-miR-576-3p, hsa-miR-301a-3p, hsa-miR-4719, hsa-miR-449a, hsa-miR-5787, hsa-miR-1208, hsa-miR-3614-5p, hsa-miR-3922-3p, hsa-miR-200b-3p,
hsa-miR-7-5p, hsa-miR-548aj-3p, hsa-miR-3145-3p, hsa-miR-548c-3p, hsa-miR-5698, hsa-miR-4756-5p, hsa-miR-3150a-3p, hsa-miR-4452, hsa-miR-3622b-5p, hsa-miR-181b-5p, hsa-miR-107, hsa-miR-548aw, hsa-miR-150-5p, hsa-miR-31-5p, hsa-miR-184, hsa-miR-186-5p, hsa-miR-574-5p, hsa-miR-1247-3p, hsa-miR-6511a-5p, hsa-miR-3935, hsa-miR-106b-5p, hsa-miR-514b-3p, hsa-miR-1229-3p, hsa-miR-299-3p, hsa-miR-383-3p,
hsa-miR-1185-1-3p, hsa-miR-636, hsa-miR-3659, hsa-miR-548t-5p, hsa-miR-6719-3p, hsa-miR-6504-3p, hsa-miR-4425, hsa-miR-6165, hsa-miR-6862-5p, hsa-miR-4772-3p, hsa-miR-6130, hsa-miR-4434, hsa-miR-3147, hsa-miR-371b-3p, hsa-miR-511-3p, hsa-miR-7515, hsa-miR-4668-3p, hsa-miR-141-3p, hsa-miR-3163, hsa-miR-106a-5p, hsa-miR-488-3p, hsa-miR-4309, hsa-miR-411-3p, hsa-miR-877-3p, hsa-miR-4666a-3p,
hsa-miR-133b, hsa-miR-30c-2-3p, hsa-miR-4421, hsa-miR-449b-3p, hsa-miR-924, hsa-miR-6800-3p, hsa-miR-26a-5p, hsa-miR-4779, hsa-miR-6746-5p, hsa-miR-6878-5p, hsa-miR-203a-3p, hsa-miR-6808-3p, hsa-miR-4494, hsa-miR-135b-5p, hsa-miR-297, hsa-miR-1-3p, hsa-miR-557, hsa-miR-7158-5p, hsa-miR-548e-3p, hsa-miR-4515, hsa-miR-4518, hsa-miR-4769-5p, hsa-let-7f-1-3p, hsa-miR-4753-5p, hsa-miR-1249-5p,
hsa-miR-17-3p, hsa-miR-6090, hsa-miR-513a-3p, hsa-miR-548o-3p, hsa-miR-766-5p, hsa-miR-144-3p, hsa-miR-324-5p, hsa-miR-3160-3p, hsa-miR-3670, hsa-miR-4648, hsa-miR-6741-3p, hsa-miR-1343-5p, hsa-miR-381-3p, hsa-miR-6516-5p, hsa-miR-4478, hsa-miR-3609, hsa-miR-1273h-3p, hsa-miR-490-3p, hsa-miR-4780, hsa-miR-6763-5p, hsa-miR-7159-3p, hsa-miR-5581-5p, hsa-miR-3919, hsa-miR-6752-3p, hsa-miR-6742-5p,
hsa-miR-3646, hsa-miR-203b-3p, hsa-miR-19a-3p, hsa-miR-6512-3p, hsa-miR-1183, hsa-miR-4710, hsa-miR-4638-5p, hsa-miR-576-5p, hsa-miR-7847-3p, hsa-miR-5010-3p, hsa-miR-20b-5p, hsa-miR-548f-3p, hsa-miR-3065-3p, hsa-miR-21-5p, hsa-miR-3942-3p, hsa-miR-4284, hsa-miR-6780a-5p, hsa-miR-708-3p, hsa-miR-5580-3p, hsa-miR-519c-3p, hsa-miR-17-5p, hsa-miR-7844-5p, hsa-miR-3664-5p, hsa-miR-501-5p, hsa-miR-1205,
hsa-miR-1271-3p, hsa-miR-4665-5p, hsa-miR-6779-5p, hsa-miR-6730-3p, hsa-miR-5585-5p, hsa-miR-4739, hsa-miR-5010-5p, hsa-let-7c-5p, hsa-miR-3605-5p, hsa-miR-181a-5p, hsa-miR-6754-5p, hsa-miR-6838-5p, hsa-miR-4472, hsa-miR-6751-5p, hsa-miR-758-3p, hsa-let-7d-5p, hsa-miR-3198, hsa-miR-32-3p, hsa-miR-2110, hsa-miR-513c-5p, hsa-miR-4756-3p, hsa-miR-6884-5p, hsa-miR-496, hsa-miR-2276-5p, hsa-miR-4302,
hsa-miR-6894-5p, hsa-miR-6776-5p, hsa-miR-34b-3p, hsa-miR-515-5p, hsa-miR-130a-3p, hsa-miR-3616-3p, hsa-miR-513b-3p, hsa-miR-4495, hsa-miR-454-3p, hsa-miR-8069, hsa-miR-7854-3p, hsa-miR-4469, hsa-miR-505-5p, hsa-miR-4713-3p, hsa-miR-342-3p, hsa-miR-1260b, hsa-miR-7843-3p, hsa-miR-3134, hsa-miR-548az-3p, hsa-miR-8063, hsa-miR-296-3p, hsa-miR-18a-3p, hsa-miR-646, hsa-miR-188-5p, hsa-miR-6780b-5p,
hsa-miR-1275, hsa-miR-5190, hsa-miR-6724-5p, hsa-miR-202-3p, hsa-miR-3200-5p, hsa-miR-208b-5p, hsa-miR-3911, hsa-miR-4458, hsa-miR-3615, hsa-miR-30e-3p, hsa-miR-510-5p, hsa-miR-125b-5p, hsa-miR-7106-5p, hsa-miR-579-3p, hsa-miR-1200, hsa-miR-6772-3p, hsa-miR-6832-5p, hsa-miR-202-5p, hsa-miR-764, hsa-miR-5699-5p, hsa-miR-449b-5p, hsa-miR-218-5p, hsa-miR-1231, hsa-miR-3185, hsa-miR-4759,
hsa-miR-4740-3p, hsa-miR-621, hsa-miR-1296-5p, hsa-miR-664a-3p, hsa-miR-140-3p, hsa-miR-519a-3p, hsa-miR-4510, hsa-miR-4653-5p, hsa-miR-548aj-5p, hsa-miR-520h, hsa-miR-2052, hsa-miR-7973, hsa-miR-148b-3p, hsa-miR-3146, hsa-miR-6890-3p, hsa-miR-7977, hsa-miR-613, hsa-miR-4791, hsa-miR-3936, hsa-miR-4251, hsa-miR-424-5p, hsa-miR-105-5p, hsa-miR-4649-3p, hsa-miR-3127-3p, hsa-miR-6867-3p,
hsa-miR-26b-5p, hsa-miR-873-5p, hsa-miR-485-5p, hsa-miR-514a-3p, hsa-miR-4796-3p, hsa-miR-6895-3p, hsa-miR-4307, hsa-miR-4252, hsa-miR-3190-3p, hsa-miR-3664-3p, hsa-miR-6792-5p, hsa-miR-193b-3p, hsa-miR-98-5p, hsa-miR-372-5p, hsa-miR-6716-5p, hsa-miR-8052, hsa-miR-4657, hsa-miR-375-3p, hsa-miR-6807-5p, hsa-miR-8062, hsa-miR-3201, hsa-miR-1236-3p, hsa-miR-581, hsa-miR-205-3p, hsa-miR-6856-5p,
hsa-miR-6803-5p, hsa-miR-7851-3p, hsa-miR-6758-5p, hsa-miR-3152-5p, hsa-miR-548t-3p, hsa-miR-4295, hsa-miR-4517, hsa-miR-539-5p, hsa-miR-221-3p, hsa-miR-4531, hsa-miR-552-5p, hsa-miR-567, hsa-miR-6847-5p, hsa-miR-4654, hsa-miR-6788-5p, hsa-miR-30d-3p, hsa-miR-490-5p, hsa-miR-548aq-3p, hsa-miR-642a-5p, hsa-miR-8085, hsa-miR-608, hsa-miR-1276, hsa-miR-6771-5p, hsa-miR-4762-5p, hsa-miR-216a-3p,
hsa-miR-99b-3p, hsa-miR-379-3p, hsa-miR-3189-5p, hsa-miR-3678-3p, hsa-miR-4742-3p, hsa-miR-4535, hsa-miR-2355-5p, hsa-miR-3910, hsa-miR-605-3p, hsa-miR-575, hsa-miR-4729, hsa-miR-6500-3p, hsa-miR-503-5p, hsa-miR-593-5p, hsa-miR-4306, hsa-miR-582-5p, hsa-miR-6794-3p, hsa-miR-548ao-3p, hsa-miR-670-3p, hsa-miR-374b-5p, hsa-miR-377-5p, hsa-miR-34a-3p, hsa-miR-3928-5p, hsa-miR-6811-3p, hsa-miR-3614-3p,
hsa-miR-6731-5p, hsa-miR-6813-3p, hsa-miR-555, hsa-miR-4451, hsa-miR-498-5p, hsa-miR-4446-3p, hsa-miR-30c-1-3p, hsa-miR-5196-5p, hsa-miR-3663-5p, hsa-miR-6854-5p, hsa-let-7e-5p, hsa-miR-4693-3p, hsa-miR-1297, hsa-miR-6796-5p, hsa-miR-30d-5p, hsa-miR-549a-3p, hsa-miR-3677-5p, hsa-miR-4717-5p, hsa-miR-6745, hsa-miR-34b-5p, hsa-miR-6501-3p, hsa-miR-548aa, hsa-miR-3666, hsa-miR-548ah-3p, hsa-miR-6832-3p,
hsa-miR-548ae-3p, hsa-miR-577, hsa-miR-6729-3p, hsa-miR-4477b, hsa-miR-31-3p, hsa-miR-623, hsa-miR-223-5p, hsa-miR-1262, hsa-miR-4699-3p, hsa-miR-346, hsa-miR-3158-5p, hsa-miR-548ah-5p, hsa-let-7i-5p, hsa-miR-3944-5p, hsa-miR-4747-5p, hsa-miR-7113-3p, hsa-miR-196a-5p, hsa-miR-4272, hsa-miR-7-1-3p, hsa-miR-211-3p, hsa-miR-491-5p, hsa-miR-558, hsa-miR-3180-5p, hsa-miR-2114-5p, hsa-miR-939-5p,
hsa-miR-3922-5p, hsa-miR-29b-1-5p, hsa-miR-6749-3p, hsa-miR-4658, hsa-miR-4287, hsa-miR-6086, hsa-miR-7150, hsa-miR-655-3p, hsa-miR-6840-3p, hsa-miR-5588-3p, hsa-miR-1302, hsa-miR-548a-3p, hsa-miR-6841-3p, hsa-miR-1207-3p, hsa-miR-4524b-5p, hsa-miR-3977, hsa-miR-3165, hsa-miR-6733-5p, hsa-miR-3924, hsa-miR-148b-5p, hsa-miR-3148, hsa-miR-1252-3p, hsa-miR-134-3p, hsa-miR-940, hsa-miR-145-5p,
hsa-miR-4524a-3p, hsa-miR-6761-5p, hsa-miR-633, hsa-miR-3927-3p, hsa-miR-627-5p, hsa-miR-4288, hsa-miR-106a-3p, hsa-miR-4698, hsa-miR-2392, hsa-miR-5582-3p, hsa-miR-1307-3p, hsa-miR-4728-5p, hsa-miR-30a-5p, hsa-miR-6851-5p, hsa-miR-101-3p, hsa-miR-7703, hsa-miR-3120-3p, hsa-miR-548au-3p, hsa-miR-548x-3p, hsa-miR-4533, hsa-miR-6780b-3p, hsa-miR-24-3p, hsa-miR-6742-3p, hsa-miR-625-5p, hsa-miR-4498,
hsa-miR-197-5p, hsa-miR-6831-5p, hsa-miR-4769-3p, hsa-miR-513c-3p, hsa-miR-1279, hsa-miR-4703-5p, hsa-miR-508-5p, hsa-miR-149-5p, hsa-miR-3153, hsa-miR-4501, hsa-miR-1267, hsa-miR-6814-5p, hsa-miR-410-3p, hsa-miR-4743-3p, hsa-miR-619-5p, hsa-miR-519d-3p, hsa-miR-2861, hsa-miR-367-5p, hsa-miR-4280, hsa-miR-4520-3p, hsa-miR-1323, hsa-miR-1178-3p, hsa-miR-6866-3p, hsa-miR-450b-3p, hsa-miR-4487,
hsa-miR-5011-5p, hsa-miR-128-3p, hsa-miR-183-5p, hsa-miR-6778-3p, hsa-miR-374a-5p, hsa-miR-7110-5p, hsa-miR-1322, hsa-miR-3689d, hsa-miR-3132, hsa-miR-6124, hsa-miR-548u, hsa-miR-3689a-3p, hsa-miR-4447, hsa-miR-6790-5p, hsa-miR-185-3p, hsa-miR-769-3p, hsa-miR-6874-3p, hsa-miR-216b-3p, hsa-miR-4731-3p, hsa-miR-192-5p, hsa-miR-136-5p, hsa-miR-548av-3p, hsa-miR-200c-3p, hsa-miR-7114-5p, hsa-miR-5584-5p,
hsa-miR-6785-5p, hsa-miR-409-3p, hsa-miR-1245a, hsa-miR-320a-3p, hsa-miR-3179, hsa-miR-5008-3p, hsa-miR-502-3p, hsa-miR-4683, hsa-miR-5197-5p, hsa-miR-4786-3p, hsa-miR-1911-3p, hsa-miR-185-5p, hsa-miR-4663, hsa-miR-371b-5p, hsa-miR-3138, hsa-miR-3913-5p, hsa-miR-15b-5p, hsa-miR-4770, hsa-miR-4298, hsa-miR-6744-3p, hsa-miR-1207-5p, hsa-miR-514b-5p, hsa-miR-944, hsa-miR-6074, hsa-miR-4297,
hsa-miR-4282, hsa-miR-20a-5p, hsa-miR-6799-5p, hsa-let-7f-2-3p, hsa-miR-548j-3p, hsa-miR-6878-3p, hsa-miR-154-5p, hsa-miR-4680-5p, hsa-miR-632, hsa-miR-3169, hsa-miR-1245b-3p, hsa-miR-5001-3p, hsa-miR-6735-5p, hsa-miR-23a-3p, hsa-miR-143-3p, hsa-miR-4253, hsa-miR-3681-3p, hsa-miR-6870-5p, hsa-miR-4653-3p, hsa-miR-4789-5p, hsa-miR-425-5p, hsa-miR-6722-3p, hsa-miR-4277, hsa-miR-1304-3p, hsa-miR-4534,
hsa-miR-451a, hsa-miR-548ar-3p, hsa-miR-5186, hsa-miR-1250-3p, hsa-miR-373-5p, hsa-miR-4735-5p, hsa-let-7a-3p, hsa-miR-922, hsa-miR-4724-5p, hsa-miR-3940-5p, hsa-miR-8071, hsa-miR-6506-5p, hsa-miR-548ap-3p, hsa-miR-5587-3p, hsa-miR-8079, hsa-miR-603, hsa-miR-6835-5p, hsa-miR-7160-5p, hsa-miR-5699-3p, hsa-miR-3689b-3p, hsa-let-7g-5p, hsa-miR-208a-5p, hsa-miR-206, hsa-miR-4699-5p, hsa-miR-3941,
hsa-miR-3152-3p, hsa-miR-1266-5p, hsa-miR-5000-5p, hsa-miR-30e-5p, hsa-miR-4712-3p, hsa-miR-6505-5p, hsa-miR-101-5p, hsa-miR-374c-5p, hsa-miR-6129, hsa-miR-10a-5p, hsa-miR-125b-2-3p, hsa-miR-5001-5p, hsa-miR-1264, hsa-miR-3667-3p, hsa-miR-6134, hsa-miR-3611, hsa-miR-4725-3p, hsa-miR-652-5p, hsa-miR-6849-3p, hsa-miR-195-5p, hsa-miR-6514-3p, hsa-miR-4758-3p, hsa-miR-494-3p, hsa-miR-3973, hsa-miR-4644,
hsa-miR-761, hsa-let-7f-5p, hsa-miR-19b-3p, hsa-miR-28-3p, hsa-miR-5092, hsa-miR-542-3p, hsa-miR-6892-3p, hsa-miR-149-3p, hsa-miR-548at-5p, hsa-miR-4270, hsa-miR-512-3p, hsa-miR-2277-3p, hsa-miR-8077, hsa-miR-650, hsa-miR-4441, hsa-miR-3689c, hsa-miR-6833-5p, hsa-miR-1914-5p, hsa-miR-5703, hsa-miR-3121-3p, hsa-miR-326, hsa-miR-544b, hsa-miR-4708-5p, hsa-miR-335-5p, hsa-miR-6864-5p,
hsa-miR-6893-5p, hsa-miR-7111-5p, hsa-miR-1273h-5p, hsa-miR-6083, hsa-miR-1909-3p, hsa-miR-551b-5p, hsa-miR-548n, hsa-miR-7853-5p, hsa-miR-3679-5p, hsa-miR-371a-5p, hsa-miR-4695-5p, hsa-miR-214-3p, hsa-miR-487b-3p, hsa-miR-4264, hsa-miR-7161-5p, hsa-miR-4675, hsa-miR-519b-3p, hsa-miR-92a-1-5p, hsa-miR-6873-3p, hsa-miR-3183, hsa-miR-519e-5p, hsa-miR-15a-5p, hsa-miR-659-5p, hsa-miR-5579-3p, hsa-miR-4500,
hsa-miR-4274, hsa-miR-802, hsa-miR-1272, hsa-miR-4323, hsa-miR-891a-3p, hsa-miR-4539, hsa-miR-423-3p, hsa-miR-130b-3p, hsa-miR-3619-5p, hsa-miR-6081, hsa-miR-219a-2-3p, hsa-miR-6809-5p, hsa-miR-1224-3p, hsa-miR-4680-3p, hsa-miR-1285-5p, hsa-miR-6836-5p, hsa-miR-484, hsa-miR-181d-5p, hsa-miR-138-2-3p, hsa-miR-369-3p, hsa-miR-3976, hsa-miR-526b-3p, hsa-miR-4476, hsa-miR-3942-5p, hsa-miR-6806-3p,
hsa-miR-6499-3p, hsa-miR-187-5p, hsa-miR-548l, hsa-miR-1293, hsa-miR-4424, hsa-miR-5681b, hsa-miR-380-3p, hsa-miR-6732-3p, hsa-miR-6739-3p, hsa-miR-6133, hsa-miR-3654, hsa-miR-8485, hsa-miR-3117-3p, hsa-miR-29c-5p, hsa-miR-153-5p, hsa-miR-3190-5p, hsa-miR-4324, hsa-miR-4798-5p, hsa-miR-6836-3p, hsa-miR-4804-5p, hsa-miR-124-3p, hsa-miR-34c-5p, hsa-miR-3606-3p, hsa-miR-301b-3p, hsa-miR-5695,
hsa-miR-1277-5p, hsa-miR-2467-3p, hsa-miR-4774-3p, hsa-miR-548f-5p, hsa-miR-190a-3p, hsa-miR-4291, hsa-miR-4652-3p, hsa-miR-4271, hsa-miR-1251-3p, hsa-miR-466, hsa-miR-6808-5p, hsa-miR-5690, hsa-miR-6891-5p, hsa-miR-8082, hsa-miR-520g-3p, hsa-miR-6752-5p, hsa-miR-3921, hsa-miR-374a-3p, hsa-miR-4492, hsa-miR-606, hsa-miR-23b-3p, hsa-miR-6769b-3p, hsa-miR-199b-5p, hsa-miR-4797-5p, hsa-miR-219b-3p,
hsa-miR-1265, hsa-miR-6880-5p, hsa-miR-6873-5p, hsa-miR-7154-3p, hsa-miR-1236-5p, hsa-miR-6757-5p, hsa-miR-590-3p, hsa-miR-6876-5p, hsa-miR-4672, hsa-miR-3137, hsa-miR-548az-5p, hsa-miR-6769b-5p, hsa-let-7b-3p, hsa-miR-587, hsa-miR-665, hsa-miR-6829-3p, hsa-miR-548x-5p, hsa-miR-5692c, hsa-miR-675-3p, hsa-miR-4801, hsa-miR-99a-3p, hsa-miR-4668-5p, hsa-miR-4477a, hsa-miR-7110-3p, hsa-miR-6827-5p,
hsa-miR-16-5p, hsa-miR-548ao-5p, hsa-miR-450b-5p, hsa-miR-103a-3p, hsa-miR-6515-3p, hsa-miR-941, hsa-miR-34a-5p, hsa-miR-643, hsa-miR-6793-5p, hsa-miR-6515-5p, hsa-miR-4328, hsa-miR-548v, hsa-miR-548g-5p, hsa-miR-1825, hsa-miR-4507, hsa-miR-1909-5p, hsa-miR-449c-5p, hsa-miR-1324, hsa-miR-4679, hsa-miR-7855-5p, hsa-miR-4763-3p, hsa-miR-4659b-3p, hsa-miR-6720-5p, hsa-miR-3192-5p, hsa-miR-4800-5p,
hsa-miR-98-3p, hsa-miR-374b-3p, hsa-miR-450a-1-3p, hsa-miR-4522, hsa-miR-507, hsa-miR-5586-3p, hsa-miR-548am-3p, hsa-miR-4685-3p, hsa-miR-6845-3p, hsa-miR-3662, hsa-miR-550a-5p, hsa-miR-6805-5p, hsa-miR-6513-5p, hsa-miR-6818-5p, hsa-miR-920, hsa-miR-6730-5p, hsa-miR-3117-5p, hsa-miR-4682, hsa-miR-5586-5p, hsa-miR-4639-3p, hsa-miR-1182, hsa-miR-4257, hsa-miR-4329, hsa-miR-194-3p, hsa-miR-125a-5p,
hsa-miR-4455, hsa-miR-1238-3p, hsa-miR-4457, hsa-miR-6791-3p, hsa-miR-9500, hsa-miR-147a, hsa-miR-3934-3p, hsa-miR-640, hsa-miR-510-3p, hsa-miR-664b-3p, hsa-miR-5692b, hsa-miR-3174, hsa-miR-122-5p, hsa-miR-3665, hsa-miR-181a-2-3p, hsa-miR-519d-5p, hsa-miR-4696, hsa-miR-5007-3p, hsa-miR-1321, hsa-miR-6876-3p, hsa-miR-214-5p, hsa-miR-6085, hsa-miR-10b-5p, hsa-miR-6804-5p, hsa-miR-877-5p,
hsa-miR-1184, hsa-miR-4704-3p, hsa-miR-1468-3p, hsa-miR-30b-3p, hsa-miR-4279, hsa-miR-4263, hsa-miR-4505, hsa-miR-8087, hsa-miR-3606-5p, hsa-miR-3929, hsa-miR-432-5p, hsa-miR-4433a-3p, hsa-miR-6813-5p, hsa-miR-638, hsa-miR-5681a, hsa-miR-6760-5p, hsa-miR-6726-5p, hsa-miR-1827, hsa-miR-362-3p, hsa-miR-6867-5p, hsa-miR-5192, hsa-miR-4775, hsa-miR-335-3p, hsa-miR-4303, hsa-miR-6794-5p,
hsa-miR-3660, hsa-miR-561-3p, hsa-miR-455-3p, hsa-miR-548g-3p, hsa-miR-6812-3p, hsa-miR-4701-3p, hsa-miR-4676-5p, hsa-miR-9-5p, hsa-miR-1305, hsa-miR-6732-5p, hsa-miR-4793-3p, hsa-miR-378a-5p, hsa-miR-5089-5p, hsa-miR-152-3p, hsa-miR-520a-5p, hsa-miR-512-5p, hsa-miR-4525, hsa-miR-30a-3p, hsa-miR-6790-3p, hsa-miR-222-3p, hsa-miR-100-5p, hsa-miR-6088, hsa-miR-4803, hsa-miR-93-5p, hsa-miR-6513-3p,
hsa-miR-495-3p, hsa-miR-196b-5p, hsa-miR-365a-3p, hsa-miR-1253, hsa-miR-1225-3p, hsa-miR-4662a-3p, hsa-miR-376a-2-5p, hsa-miR-556-5p, hsa-miR-300, hsa-miR-4722-5p, hsa-miR-759, hsa-miR-181c-5p, hsa-miR-497-5p, hsa-miR-6773-5p, hsa-miR-4428, hsa-miR-3202, hsa-miR-630, hsa-miR-873-3p, hsa-miR-3175, hsa-miR-887-5p, hsa-miR-610, hsa-miR-4651, hsa-miR-4645-3p, hsa-miR-5688, hsa-miR-3176,
hsa-miR-329-3p, hsa-miR-4736, hsa-miR-766-3p, hsa-miR-1228-3p, hsa-miR-651-3p, hsa-miR-525-5p, hsa-miR-4662a-5p, hsa-miR-6077, hsa-miR-3124-3p, hsa-miR-363-5p, hsa-miR-2682-5p, hsa-miR-6756-3p, hsa-miR-4797-3p, hsa-miR-495-5p, hsa-miR-1277-3p, hsa-miR-4491, hsa-miR-3171, hsa-miR-7-2-3p, hsa-miR-6757-3p, hsa-miR-429, hsa-miR-4711-3p, hsa-miR-4659a-3p, hsa-miR-6510-5p, hsa-miR-6797-5p, hsa-miR-298,
hsa-miR-10b-3p, hsa-miR-1185-2-3p, hsa-miR-4516, hsa-miR-4768-3p, hsa-miR-6756-5p, hsa-miR-626, hsa-miR-8068, hsa-miR-127-5p, hsa-miR-3151-5p, hsa-miR-5591-5p, hsa-miR-148a-3p, hsa-miR-1185-5p, hsa-miR-30b-5p, hsa-miR-6735-3p, hsa-miR-508-3p, hsa-let-7a-5p, hsa-miR-6825-5p, hsa-miR-3173-3p, hsa-miR-4519, hsa-miR-6759-3p, hsa-miR-4463
